PMC6636862-NIHMS1534202-supplement-6.xlsx-DE Down-Symbol
Homo sapiens, Enrichr library Rummagene signatures

Study: PMC6636862
Set type: gene sets mined from supplementary tables of open-access papers
Resource: https://rummagene.com/

Labelled down (186):
ACKR3 ACVR2A ADGRB3 AGA AGBL1 AGBL4 AK5 AMER1 ANKFN1 ARHGEF28 ARID1B ARL6IP6 ASH2L ATP1B1 AWAT1 BCKDHB BCOR CACHD1 CACNA2D3 CBLB CBLN4 CCBE1 CCDC169-SOHLH2 CCDC178 CCNE2
CDH18 CDH8 CEP55 CHRM2 CNNM1 CNNM2 CSMD3 CYRIA DIAPH3 DNAH14 E2F7 EHBP1 EPHA3 ETV1 FAM229B FAXDC2 FBXO4 FILIP1 FOLH1 FOLH1B FOXJ3 FOXP1 GALNTL6 GFRA1 GHSR
GPC4 GRHL2 GYPA GYPB GYPE HAO1 HDGFL1 HP1BP3 HYCC1 IGF1R IL36R INPP5B ISX KANSL1 KCNIP3 KCNQ5 KLF12 KLF6 KLHL1 LDLRAD3 LGI2 LGR5 LONRF3 LRFN5 LUZP2
LYPD6B MACROD2 MAGEB18 MAGI2 MAP1B MARCHF11 MARCO MC3R MDGA2 MEI4 MGAT4C MICAL2 MKLN1 MMUT MPHOSPH6 MTHFD1L MTREX MYO3B NEDD4L NEK11 NEXN NLGN4X NLGN4Y NR4A2 NRG3
NRIP1 NRXN3 NSG2 NSUN3 NUAK1 OCLN OPRM1 OR4F16 OR4F21 OR4F29 OR4F3 OTX1 PAPPA PAPPA2 PCDH7 PCSK2 PDXDC1 PDXDC2P PHACTR1 PLEKHA2 PMAIP1 PNMA2 POLR1F POM121L12 PPP2R2B
PRDM13 PRELID2 QKI RBM25 RBM46 RDX REV3L RFPL4B RFX6 SCN7A SCP2 SEL1L2 SEPHS2 SHISA6 SHROOM4 SLAMF1 SLC14A2 SLC24A2 SLC24A4 SLC25A13 SLC25A24 SLC35F5 SLITRK6 SMAP2 SMARCA2
SMIM3 SNX16 SOHLH2 SORCS3 SPATA18 SPRY2 SSBP2 ST18 ST7 SYNDIG1 TAAR2 TCHH TENM2 TFAM THSD7B TIMM23 TIMM23B TIPRL TLE1 TMEM11 TMEM114 TMEM116 TMEM245 TOPAZ1 TRDN
UBE2W UNC79 VEGFC VEZT VRK1 VRK2 WWP1 ZC3H12C ZNF507 ZNF608 ZWINT
